# cannabinoid signaling pathway

Organism: Bos taurus
Source: Gene Ontology annotations
Aspect: biological process
Evidence codes: IEA electronic annotation

A G protein-coupled receptor signaling pathway initiated by a cannabinoid binding to its receptor on the cell surface, and ending with the regulation of a downstream cellular process, e.g. transcription. Cannabinoids are a class of diverse chemical compounds that include the endocannabinoids and the phytocannabinoids.

Genes annotated directly (3):
- CNR1 (cannabinoid receptor 1): involved in, IEA
- CNR2 (cannabinoid receptor 2): involved in, IEA
- GPR55 (G protein-coupled receptor 55): involved in, IEA

Further genes annotated to more specific terms (1):
ALOX15B

Identifier: GO:0038171
Synonyms: cannabinoid receptor signaling pathway; cannabinoid-activated signaling pathway; cannabinoid-mediated signaling pathway
Parent terms: is a G protein-coupled receptor signaling pathway
Child terms with annotated genes: endocannabinoid signaling pathway (1)
